# PRPS1L1

Organism: Homo sapiens
Source: Harmonizome dataset Pathway Commons Protein-Protein Interactions
Set type: interacting protein
Association: protein-protein associations from low-throughput or high-throughput protein-protein interaction data
Measurement: association by data aggregation

phosphoribosyl pyrophosphate synthetase 1-like 1. This intronless gene is specifically expressed in the testis, and encodes a protein that is highly homologous to the two subunits of phosphoribosylpyrophosphate synthetase encoded by human X-linked genes, PRPS1 and PRPS2. These enzymes convert pyrimidine, purine or pyridine bases to the corresponding ribonucleoside monophosphates. In vitro transcription/translation and site-directed mutagenesis studies indicate that translation of this mRNA initiates exclusively at a non-AUG (ACG) codon. [provided by RefSeq, Jul 2008] (NCBI Entrez Gene Database, 221823)

Genes (6):
- PPAT (phosphoribosyl pyrophosphate amidotransferase)
- TERF1 (telomeric repeat binding factor 1)
- UBC (ubiquitin C)
- COPS5 (COP9 signalosome subunit 5)
- TERF2 (telomeric repeat binding factor 2)
- CAND1 (cullin associated and neddylation dissociated 1)

Link: http://www.ncbi.nlm.nih.gov/gene/221823
